GO term: protein localization to mitotic spindle
Species: Danio rerio
Database: Gene Ontology annotations
Description: A process in which a protein is transported to, or maintained in, a location within a mitotic spindle.
Identifier: GO:1902480
Synonyms: protein localisation in mitotic spindle; protein localisation to mitotic spindle; protein localization in mitotic spindle
Parent terms: is a protein localization to microtubule cytoskeleton
Aspect: biological process
Evidence codes: IBA biological aspect of ancestor

Genes annotated directly (1):
- sack1d (scaffolding CK1 anchoring protein D): involved in, IBA
